Organism: Mus musculus
Source: Gene Ontology annotations
Aspect: biological process
Evidence codes: IDA direct assay

Genes annotated directly (1):
- Tlr3 (toll-like receptor 3): acts upstream of or within, IDA (positively regulates type III interferon production) PMID:18207576

GO term: positive regulation of type III interferon production
Any process that activates or increases the frequency, rate, or extent of type III interferon production. Interferon lambda is the only member of the type III interferon found so far.
Identifier: GO:0034346
Synonyms: positive regulation of type III IFN production; up regulation of type III interferon production; up-regulation of type III interferon production; upregulation of type III interferon production
Parent terms: is a positive regulation of cytokine production; is a regulation of type III interferon production
Regulates: positively regulates type III interferon production
